# tumor necrosis factor receptor activity

Organism: Mus musculus
Source: Gene Ontology annotations
Aspect: molecular function
Evidence codes: IBA biological aspect of ancestor; IDA direct assay; IEA electronic annotation; IGI genetic interaction; IMP mutant phenotype; IPI physical interaction; ISO sequence orthology; TAS traceable author statement

Combining with tumor necrosis factor, a proinflammatory cytokine produced by monocytes and macrophages, to initiate a change in cell function.

Genes annotated directly (7):
- Fas (Fas cell surface death receptor): enables, IBA; ISO
- Tnfrsf1b (tumor necrosis factor receptor superfamily, member 1b): enables, IPI with UniProtKB:P01374 PMID:1645445; IPI with Tnf PMID:1645445; IEA; IBA; 1 more
- Tnfrsf18 (tumor necrosis factor receptor superfamily, member 18): enables, IEA
- Tnfrsf1a (tumor necrosis factor receptor superfamily, member 1a): enables, IMP (occurs in macrophage) PMID:11588035; IGI with UniProtKB:P01375 (part of tumor necrosis factor-mediated signaling pathway) PMID:14985352; IPI with UniProtKB:P01374 PMID:1645445; IPI with Tnf PMID:1645445; 6 more
- Tnfrsf4 (tumor necrosis factor receptor superfamily, member 4): enables, IPI with Tnfsf4 PMID:14635034; IDA PMID:7749983; IEA; IBA
- Tnfrsf11a (tumor necrosis factor receptor superfamily, member 11a, NFKB activator): enables, IMP PMID:19940926; IBA
- Eda2r (ectodysplasin A2 receptor): enables, IEA

Identifier: GO:0005031
Synonyms: TNF receptor activity; tumor necrosis factor-activated receptor activity
Parent terms: is a death receptor activity
